galactoside 2-alpha-L-fucosyltransferase activity
Arabidopsis thaliana, Gene Ontology annotations

Catalysis of the reaction: GDP-L-fucose + beta-D-galactosyl-R = GDP + alpha-L-fucosyl-(1,2)-beta-D-galactosyl-R.

Identifier: GO:0008107
Synonyms: alpha(1,2)-L-fucosyltransferase activity
Parent terms: is a alpha-(1,2)-fucosyltransferase activity
Aspect: molecular function
Evidence codes: IEA electronic annotation

Genes annotated directly: enables, IEA (10):
- FT1 (fucosyltransferase 1)
- FUT10 (fucosyltransferase 10)
- FUT2 (fucosyltransferase 2)
- FUT3 (fucosyltransferase 3)
- FUT4 (fucosyltransferase 4)
- FUT5 (fucosyltransferase 5)
- FUT6 (fucosyltransferase 6)
- FUT7
- FUT8 (fucosyltransferase 8)
- FUT9 (fucosyltransferase 9)
